# acetyl-CoA transport

Organism: Mus musculus
Source: Gene Ontology annotations
Aspect: biological process
Evidence codes: IEA electronic annotation

The directed movement of acetyl-CoA into, out of or within a cell, or between cells, by means of some agent such as a transporter or pore. Acetyl-CoA is a derivative of coenzyme A in which the sulfhydryl group is acetylated; it is a metabolite derived from several pathways (e.g. glycolysis, fatty acid oxidation, amino-acid catabolism) and is further metabolized by the tricarboxylic acid cycle. It is a key intermediate in lipid and terpenoid biosynthesis.

Genes annotated directly (1):
- Slc25a47 (solute carrier family 25, member 47): involved in, IEA

Further genes annotated to more specific terms (1):
Slc33a1

Identifier: GO:0015876
Parent terms: is a fatty-acyl-CoA transport
Child terms with annotated genes: acetyl-CoA transmembrane transport (1)
